Cell type: Naive CD4 T cell, Peripheral blood
Species: Homo sapiens
Database: CellMarker 2.0
Papers: Effects of sex and aging on the immune cell landscape as assessed by single-cell transcriptomic analysis. Proceedings of the National Academy of Sciences of the United States of America 2021 (PMID 34385315)
Tissue: Peripheral blood
Condition: normal

Marker genes (1):
- CCR7 (C-C motif chemokine receptor 7): experiment (PMID 34385315)
